Kinase: SPEG (striated muscle enriched protein kinase)
Species: Homo sapiens
Database: KEA3, mentha library
Content: binding partners from mentha

Interacting proteins (8):
APP, DDIT4L, HSF2BP, MYC, PICK1, PRMT1, VAPB, YWHAQ
